dendrite self-avoidance (GO:0070593)
Homo sapiens, miEAA, GO Annotations indirect mature

microRNAs (231):
hsa-miR-7106-5p, hsa-miR-1261, hsa-miR-6811-5p, hsa-miR-6764-5p, hsa-miR-302e, hsa-miR-192-5p, hsa-miR-6758-5p, hsa-miR-7111-3p, hsa-miR-3170, hsa-miR-548am-3p, hsa-miR-18a-3p, hsa-miR-6506-5p, hsa-miR-1910-3p, hsa-miR-1296-5p, hsa-miR-302d-3p, hsa-miR-6512-3p, hsa-miR-1281, hsa-miR-939-3p, hsa-miR-4778-5p, hsa-miR-3162-3p, hsa-miR-5688, hsa-miR-6805-5p, hsa-miR-5009-3p, hsa-miR-6791-3p, hsa-miR-4694-5p,
hsa-miR-2861, hsa-miR-6788-3p, hsa-miR-302a-3p, hsa-miR-6776-5p, hsa-miR-508-5p, hsa-miR-4731-5p, hsa-miR-4283, hsa-miR-4684-5p, hsa-miR-6860, hsa-miR-6780a-5p, hsa-miR-155-5p, hsa-miR-377-3p, hsa-miR-548aq-3p, hsa-miR-302c-3p, hsa-miR-4726-3p, hsa-miR-4512, hsa-miR-19b-3p, hsa-miR-6752-3p, hsa-miR-5582-3p, hsa-miR-33a-5p, hsa-miR-6779-5p, hsa-miR-661, hsa-miR-6895-5p, hsa-miR-3689a-3p, hsa-miR-3928-5p,
hsa-miR-513c-5p, hsa-miR-6780a-3p, hsa-miR-6749-3p, hsa-miR-151a-3p, hsa-miR-1298-5p, hsa-miR-4756-3p, hsa-miR-548x-3p, hsa-miR-1266-3p, hsa-miR-4727-3p, hsa-miR-17-5p, hsa-miR-6856-5p, hsa-miR-650, hsa-miR-1270, hsa-miR-335-5p, hsa-miR-3612, hsa-miR-6771-3p, hsa-miR-122-3p, hsa-miR-619-5p, hsa-miR-769-3p, hsa-miR-1285-3p, hsa-miR-873-3p, hsa-miR-450b-3p, hsa-miR-1250-3p, hsa-miR-6823-3p, hsa-miR-4717-5p,
hsa-miR-548e-5p, hsa-miR-3147, hsa-miR-3609, hsa-miR-339-5p, hsa-miR-6734-3p, hsa-miR-4639-3p, hsa-miR-7-1-3p, hsa-miR-133a-3p, hsa-miR-6845-3p, hsa-miR-302b-3p, hsa-miR-93-5p, hsa-miR-218-5p, hsa-miR-6806-3p, hsa-miR-149-3p, hsa-miR-4723-3p, hsa-miR-548j-3p, hsa-miR-6849-3p, hsa-miR-20b-5p, hsa-miR-33b-5p, hsa-miR-4796-5p, hsa-miR-193b-5p, hsa-miR-202-5p, hsa-miR-6720-5p, hsa-miR-455-3p, hsa-miR-6516-5p,
hsa-miR-6769b-3p, hsa-miR-340-5p, hsa-miR-6869-5p, hsa-miR-490-5p, hsa-miR-6511b-5p, hsa-miR-1827, hsa-miR-4728-5p, hsa-miR-3187-5p, hsa-miR-2355-5p, hsa-miR-520b-3p, hsa-miR-4796-3p, hsa-miR-6881-3p, hsa-miR-2467-3p, hsa-miR-620, hsa-miR-4683, hsa-miR-7-2-3p, hsa-miR-6736-5p, hsa-miR-5589-5p, hsa-miR-1915-3p, hsa-miR-8068, hsa-miR-5586-3p, hsa-miR-6810-3p, hsa-miR-548ah-3p, hsa-miR-143-3p, hsa-miR-3681-5p,
hsa-miR-373-3p, hsa-miR-6499-3p, hsa-miR-6849-5p, hsa-miR-6840-3p, hsa-miR-520a-3p, hsa-miR-612, hsa-miR-6761-5p, hsa-miR-3977, hsa-miR-548ah-5p, hsa-miR-520d-3p, hsa-miR-3928-3p, hsa-miR-3156-5p, hsa-miR-6855-5p, hsa-miR-1234-3p, hsa-miR-6807-5p, hsa-miR-6728-5p, hsa-miR-4425, hsa-miR-514b-5p, hsa-miR-4781-3p, hsa-miR-20a-5p, hsa-miR-548aj-3p, hsa-miR-6827-3p, hsa-miR-7160-3p, hsa-miR-30b-3p, hsa-miR-8084,
hsa-miR-1262, hsa-miR-4763-5p, hsa-miR-6883-5p, hsa-miR-938, hsa-miR-520e-3p, hsa-miR-6088, hsa-miR-6890-5p, hsa-miR-3689b-3p, hsa-miR-122b-5p, hsa-miR-1273h-5p, hsa-miR-4701-3p, hsa-miR-4284, hsa-miR-3672, hsa-miR-7107-5p, hsa-miR-3689c, hsa-miR-526b-3p, hsa-miR-6886-3p, hsa-miR-8073, hsa-miR-6511a-5p, hsa-miR-4793-3p, hsa-miR-6742-3p, hsa-miR-4775, hsa-miR-6086, hsa-miR-548ae-3p, hsa-miR-372-3p,
hsa-miR-4279, hsa-miR-6829-3p, hsa-miR-610, hsa-miR-4448, hsa-miR-377-5p, hsa-miR-106b-5p, hsa-miR-6846-5p, hsa-miR-128-3p, hsa-miR-6848-5p, hsa-miR-133b, hsa-miR-6074, hsa-miR-124-3p, hsa-miR-576-3p, hsa-miR-4770, hsa-miR-5189-5p, hsa-miR-302f, hsa-miR-1238-3p, hsa-miR-149-5p, hsa-miR-425-5p, hsa-miR-10a-5p, hsa-miR-221-5p, hsa-miR-646, hsa-miR-340-3p, hsa-miR-6864-3p, hsa-miR-6799-5p,
hsa-miR-196a-5p, hsa-miR-21-5p, hsa-miR-4257, hsa-miR-5089-5p, hsa-miR-4504, hsa-miR-670-3p, hsa-miR-3163, hsa-miR-6747-3p, hsa-miR-519d-3p, hsa-miR-656-5p, hsa-miR-520c-3p, hsa-miR-106a-5p, hsa-miR-6801-3p, hsa-miR-8485, hsa-miR-4460, hsa-miR-4802-3p, hsa-miR-337-3p, hsa-miR-4468, hsa-miR-5186, hsa-miR-24-3p, hsa-miR-483-3p, hsa-miR-3667-3p, hsa-miR-2114-3p, hsa-miR-495-3p, hsa-miR-6785-5p,
hsa-miR-7703, hsa-miR-6513-5p, hsa-miR-512-3p, hsa-miR-3192-5p, hsa-miR-4252, hsa-miR-3183
